TG(20:5(5Z,8Z,11Z,14Z,17Z)/24:0/22:5(7Z,10Z,13Z,16Z,19Z))
Homo sapiens, Harmonizome dataset HMDB Metabolites of Enzymes

Link: http://www.hmdb.ca/metabolites/HMDB55710
Set type: metabolite
Association: protein-metabolite associations by manual literature curation
Measurement: association by literature curation

Genes (34):
- APOA5 (apolipoprotein A5)
- PNPLA4 (patatin like domain 4, phospholipase and triacylglycerol lipase)
- MOGAT1 (monoacylglycerol O-acyltransferase 1)
- PNLIP (pancreatic lipase)
- MOGAT2 (monoacylglycerol O-acyltransferase 2)
- CPT1A (carnitine palmitoyltransferase 1A)
- MGLL (monoglyceride lipase)
- APOE (apolipoprotein E)
- DGAT1 (diacylglycerol O-acyltransferase 1)
- SLC27A1 (solute carrier family 27 member 1)
- LIPF (lipase F, gastric type)
- APOC3 (apolipoprotein C3)
- PNPLA3 (patatin like domain 3, 1-acylglycerol-3-phosphate O-acyltransferase)
- APOB (apolipoprotein B)
- MTTP (microsomal triglyceride transfer protein)
- MOGAT3 (monoacylglycerol O-acyltransferase 3)
- LPL (lipoprotein lipase)
- PLB1 (phospholipase B1)
- LIPA (lipase A, lysosomal acid type)
- PNLIPRP1 (pancreatic lipase related protein 1)
- LIPC (lipase C, hepatic type)
- LIPG (lipase G, endothelial type)
- DGAT2 (diacylglycerol O-acyltransferase 2)
- APOA4 (apolipoprotein A4)
- CPT2 (carnitine palmitoyltransferase 2)
- PNLIPRP2 (pancreatic lipase related protein 2 (gene/pseudogene))
- P4HB (prolyl 4-hydroxylase subunit beta)
- APOA1 (apolipoprotein A1)
- CETP (cholesteryl ester transfer protein)
- CEL (carboxyl ester lipase)
- CPT1B (carnitine palmitoyltransferase 1B)
- CD36 (CD36 molecule (CD36 blood group))
- CES1 (carboxylesterase 1)
- LIPE (lipase E, hormone sensitive type)
